cell maturation (GO:0048469)
Homo sapiens, miEAA, GO Annotations indirect mature

microRNAs (182):
hsa-let-7c-5p, hsa-miR-1-3p, hsa-miR-1-5p, hsa-miR-101-3p, hsa-miR-101-5p, hsa-miR-106a-5p, hsa-miR-106b-5p, hsa-miR-107, hsa-miR-10a-5p, hsa-miR-10b-5p, hsa-miR-122-5p, hsa-miR-1252-3p, hsa-miR-125a-3p, hsa-miR-125a-5p, hsa-miR-126-3p, hsa-miR-126-5p, hsa-miR-1264, hsa-miR-1277-5p, hsa-miR-128-3p, hsa-miR-1293, hsa-miR-130a-3p, hsa-miR-130b-3p, hsa-miR-133a-3p, hsa-miR-134-5p, hsa-miR-138-5p,
hsa-miR-140-5p, hsa-miR-141-5p, hsa-miR-145-5p, hsa-miR-147a, hsa-miR-148b-3p, hsa-miR-150-5p, hsa-miR-155-5p, hsa-miR-15a-5p, hsa-miR-15b-5p, hsa-miR-16-1-3p, hsa-miR-16-5p, hsa-miR-17-5p, hsa-miR-181a-5p, hsa-miR-185-5p, hsa-miR-186-5p, hsa-miR-192-5p, hsa-miR-195-5p, hsa-miR-199a-3p, hsa-miR-199a-5p, hsa-miR-200b-3p, hsa-miR-200c-3p, hsa-miR-203a-3p, hsa-miR-205-3p, hsa-miR-205-5p, hsa-miR-206,
hsa-miR-20a-5p, hsa-miR-20b-5p, hsa-miR-21-5p, hsa-miR-215-5p, hsa-miR-218-1-3p, hsa-miR-218-2-3p, hsa-miR-218-5p, hsa-miR-222-5p, hsa-miR-2392, hsa-miR-26b-5p, hsa-miR-27a-3p, hsa-miR-27b-3p, hsa-miR-296-5p, hsa-miR-297, hsa-miR-299-3p, hsa-miR-29a-3p, hsa-miR-29b-3p, hsa-miR-29c-3p, hsa-miR-302d-3p, hsa-miR-3126-5p, hsa-miR-3134, hsa-miR-3163, hsa-miR-320a-3p, hsa-miR-329-3p, hsa-miR-330-3p,
hsa-miR-335-5p, hsa-miR-339-5p, hsa-miR-342-3p, hsa-miR-34a-5p, hsa-miR-34b-3p, hsa-miR-34c-5p, hsa-miR-361-5p, hsa-miR-362-3p, hsa-miR-363-5p, hsa-miR-3646, hsa-miR-3662, hsa-miR-369-3p, hsa-miR-372-3p, hsa-miR-373-3p, hsa-miR-374a-5p, hsa-miR-374b-3p, hsa-miR-374b-5p, hsa-miR-375-3p, hsa-miR-378a-3p, hsa-miR-383-5p, hsa-miR-3919, hsa-miR-3924, hsa-miR-3941, hsa-miR-3977, hsa-miR-410-3p,
hsa-miR-423-3p, hsa-miR-424-5p, hsa-miR-4263, hsa-miR-429, hsa-miR-4421, hsa-miR-4428, hsa-miR-4483, hsa-miR-4497, hsa-miR-451b, hsa-miR-4524a-5p, hsa-miR-4524b-5p, hsa-miR-4668-5p, hsa-miR-4684-5p, hsa-miR-4690-5p, hsa-miR-4698, hsa-miR-4711-3p, hsa-miR-4719, hsa-miR-4735-5p, hsa-miR-4756-3p, hsa-miR-4764-5p, hsa-miR-4789-5p, hsa-miR-495-3p, hsa-miR-497-5p, hsa-miR-503-5p, hsa-miR-504-5p,
hsa-miR-506-5p, hsa-miR-5193, hsa-miR-520g-3p, hsa-miR-520h, hsa-miR-544a, hsa-miR-548c-3p, hsa-miR-567, hsa-miR-568, hsa-miR-5682, hsa-miR-5688, hsa-miR-5690, hsa-miR-5692a, hsa-miR-5692b, hsa-miR-5692c, hsa-miR-5694, hsa-miR-5699-3p, hsa-miR-576-5p, hsa-miR-593-3p, hsa-miR-598-5p, hsa-miR-603, hsa-miR-6071, hsa-miR-6077, hsa-miR-615-3p, hsa-miR-6165, hsa-miR-646,
hsa-miR-6510-5p, hsa-miR-660-3p, hsa-miR-670-5p, hsa-miR-6732-3p, hsa-miR-6738-3p, hsa-miR-6745, hsa-miR-6748-5p, hsa-miR-6756-5p, hsa-miR-6759-5p, hsa-miR-6766-5p, hsa-miR-6769a-5p, hsa-miR-6769b-5p, hsa-miR-6793-5p, hsa-miR-6818-3p, hsa-miR-6828-3p, hsa-miR-6838-5p, hsa-miR-6870-3p, hsa-miR-6871-3p, hsa-miR-6873-5p, hsa-miR-6875-5p, hsa-miR-6895-3p, hsa-miR-7-1-3p, hsa-miR-7-2-3p, hsa-miR-7-5p, hsa-miR-718,
hsa-miR-8069, hsa-miR-8485, hsa-miR-892c-5p, hsa-miR-9-5p, hsa-miR-93-5p, hsa-miR-942-3p, hsa-miR-95-5p
